Teratoma
Homo sapiens, miEAA, miRWalk Diseases mature

microRNAs (2):
- hsa-miR-302a-3p
- hsa-miR-302d-3p
